resistance to chemicals: increased (rhodamine 6G)
Saccharomyces cerevisiae S288C, Saccharomyces Genome Database phenotype annotations

Parent terms: is a resistance to chemicals: increased

Genes whose perturbation gives this phenotype (1):
- PMP3 (Pmp3p): null, classical genetics PMID:26303201
